ovary
Homo sapiens, Harmonizome dataset TISSUES Curated Tissue Protein Expression Evidence Scores

One of the typically paired essential female reproductive organs that produce eggs and in vertebrates female sex hormones. (BRENDA Tissue and Enzyme Source Ontology, BTO_0000975)

Set type: tissue
Association: protein-tissue associations by integrating evidence from manual literature curation
Measurement: association by literature curation

Genes (869):
CDS1, STK40, GRN, IRF9, NRK, TMEM25, ASIC1, TMEM69, ATG4A, RHOXF1, H2AJ, ACTG2, PYGO2, COMMD1, TP53, NKD1, STIM2, H1-5, CLK2, TMEM231, DEK, PNP, RPL34, IFT38, NUP43,
ANAPC1, TAMALIN, NOX4, ACTG1, SLC2A9, CLIC4, TMPRSS3, ITFG2, DPP9, BCAR1, FSAF1, ZFYVE28, CCDC51, COL6A2, TXLNA, SPRED2, STN1, TSHZ2, WDR4, ACTL6A, FAXC, OLA1, COBLL1, EIF3J, EXOC3,
COASY, USF3, TNPO3, TTPAL, NFATC4, FKBPL, STX7, HSD11B2, BCL2L11, PNMA2, ATP2A3, DIDO1, JUN, ADAMTS7, ZNF461, PRPF4, CCDC47, LMNB1, BRMS1L, KANK2, CRB3, CBX1, YBX1, RAB29, RXRA,
SNRPF, ALYREF, TSR3, DCUN1D3, TMEM100, HYAL3, HOOK2, ANXA5, SLC35E1, GPR68, POFUT3, CHMP4B, HNRNPUL2, NUDT10, ADCK5, BTC, ZNRD2, BABAM1, AGA, PEX7, PTGER1, LIMCH1, POC1A, A1BG, ACAA1,
MTREX, BCL2L10, SMUG1, RPLP2, CDC73, TYW2, UPP1, PCID2, RNASEH1, GPRC5C, MYL6B, EPHB4, FFAR3, TPM4, C1QBP, USP18, KCMF1, SUMF2, ACBD4, CNOT9, CETN2, FAM107A, FAXDC2, BTG3, CFAP410,
COX7C, NRM, FKBP4, RNF19A, POT1, CHAF1A, MZT2A, GSTCD, ATP1A2, RYK, PDCL, NXT2, PHGDH, MPZL1, DBN1, NDNF, ASCC1, DLD, SUN1, HNRNPR, KLK5, F11R, AKTIP, MRPL43, PARPBP,
TMEM126A, ATXN10, SCFD2, HES6, ADAM11, CD24, TMEM54, TSHR, ICE2, PTCD1, SAMD1, AHSA1, SLC30A2, ARF6, PELI1, H1-2, IL1R2, GALM, CD47, KLK7, FBXO17, ACTR5, TMPRSS4, BOD1L1, PUF60,
NRROS, ZBED2, EVA1A, HTRA3, RCE1, GALNT14, SSH3, NELFCD, ID1, MGARP, OXTR, MAGT1, ABHD17AP1, HNRNPA1, SFRP4, GOLT1B, IL4I1, ZNF333, NUP153, ELP2, ABHD10, CANT1, TMEM208, FBLN7, NDUFB7,
PGS1, MEDAG, PRDM14, MMP23B, HSPBAP1, SV2A, RPS4X, QARS, NCF1, RND2, H2BC6, SNAP47, INTS4, TBCA, UNC93A, THAP4, ERF, G3BP1, SIRPG, SLC7A6OS, PSME3IP1, PTP4A2, SPINT2, PQBP1, NOC4L,
LRTOMT, ZFAND2B, PTPN23, EGLN3, MRPL2, KHDRBS1, BACC1, CUL3, SCOC, SNX5, KCNK15, ANGPTL2, ZNF768, TLL2, PEX14, RXYLT1, FABP5, SNRPN, ARL4C, SH2D4A, CTDP1, SLC2A4RG, ANAPC7, TRMT44, KLHDC2,
DFFA, ZBTB49, NELFB, CYP19A1, NMB, HMGN1, NCAPG2, RIMKLB, DAB2, SOX4, BYSL, BACE2, MDM2, HNRNPU, EXOSC7, PSMD6, PXYLP1, NSUN6, EIF4G3, HNRNPA0, TMEM127, OVCA2, COA8, IGFBP2, ZDHHC16,
PLXNB2, DOK7, MTFR2, DHRSX, HSPA8, BMP2K, TNS1, SMYD5, FUBP3, MACROH2A1, ZMPSTE24, FGFBP1, CDKN2AIP, HOXA5, SCCPDH, BBX, CSNK2A2, PMPCA, CWC15, KRT7, DIAPH1, XBP1, LANCL2, VPS16, PLEKHM2,
AMFR, GPATCH4, MGA, FSHR, OTULIN, HYI, PARP14, GPRASP2, EWSR1, HDAC6, COL6A1, ATPAF2, CERCAM, KHDC1, RPL3, PA2G4, AGBL5, VMP1, GPR176, HIF3A, B4GALT3, TASP1, WTAP, SRP9P1, CDCA5,
APLP2, EPB41L2, KIF7, MTERF3, MTUS1, TOP2A, C1GALT1C1, GJA4, BIN2, MMP10, HNRNPA2B1, SEMA5B, ZFYVE19, ATL3, RTN4, SRP9, WDFY3, RASL12, NANS, FRAS1, TNFSF13, SFPQ, RAET1E, CDK10, KRT4,
APOH, PCMTD1, ADI1, UBE2J2, REM2, SERPINA1, N4BP3, UBR2, NDST2, ZNF12, CAPZB, RPL28, PLEC, SBDS, MAP1A, ANKH, MICU1, PSMA1, C19orf12, H2BC4, H2BC8, ATG4B, RBM3, SLC9A9, SNRPB,
COA6, TAF15, RPL8, RNF31, ABCC5, C6, TMEM259, ZNF627, ECE2, SYTL1, ZNF271P, CSTF2, TICAM1, GLT8D1, DCAF15, ENOX2, OLIG3, ERAL1, RALY, NAA15, HCCS, DDR1, EEF1A1, POLG2, GET1,
LYPD1, EEF1E1, TM2D2, PTTG1IP, PEX19, KRT6A, HSPB1, HNRNPA3, MTMR11, TMEM39B, GTF2IRD2, ZNF44, FBXO8, ACTR10, SPON1, DBP, ARMC9, ZDHHC20, CMTM6, SDF2, ZP3, PLPP2, COMP, FSCN1, TOMM5,
H2BC10, GEMIN6, REEP4, SERTAD3, SLC67A2, SLC22A23, CDAN1, FAM114A2, HUWE1, ABHD17A, RPS8, RPL14, ST6GAL2, CC2D1A, CLPTM1L, ROBO4, AHRR, SH3RF1, RITA1, WNT7A, ZC3HAV1, NUDT12, F2RL1, MOB1A, RPS5,
HNRNPF, RNMT, NLRP5, THNSL2, KCNMB2, LMNA, DNAH3, NSD2, MMP16, EIF2AK1, KHSRP, NUDT21, CD9, MAGOHB, SPOUT1, KANSL2, ALDH1A3, TXNDC12, EXT2, HSPA12B, ANGPTL1, POLR3C, LYPD6B, TECR, RHBDD2,
UBE2D4, EEF2, EVA1B, CDC20, SNW1, CTSF, PAPLN, KLK8, SERPINH1, PLCB4, MKS1, MTMR8, PRPF19, POLDIP3, MATN2, FYCO1, ERCC6L, SIRAL2, SPHK1, H2BC7, ASPG, UIMC1, KNSTRN, RPL12, MYO9A,
PRELID1, RHOF, FLT1, CXXC5, DDX47, TAF4B, TMEM234, MRPL45, DOCK7, RCN1, ENO1, DNM2, PRNP, LEFTY2, MNMIP1, SNAP23, RAB3D, GTF2I, GPAT4, LSM11, TGIF2, FBXO11, NDUFB10, PKN3, ROGDI,
GOLPH3L, SMAP1, DDX19B, IFT22, MSX2, ZNF165, ARL2BP, TNRC6A, CHMP7, CD63, DRD5, RAB11FIP3, RAN, GUK1, ZNF524, ABHD14B, TPRN, MRPL24, TGFB1I1, ANAPC2, PSME3, HNRNPH3, CYYR1, RACK1, UPK1B,
DIRAS2, HEG1, NOP2, SLC7A5, MAGOH, BAX, FAABTP, VRTN, SHKBP1, HMOX2, CSAG3, GNPDA1, ACBD3, INTS11, TBC1D10B, PABPN1L, F10, MCTP1, ARFGEF1, NDUFC2, RPS14, POLR1D, TMEM41A, FZD2, CXCL1,
KIRREL1, SLC25A26, SMCHD1, CTSZ, PPIF, SBF1, SAMD4B, PKM, AGMAT, RHBG, SGF29, ZKSCAN8, SVOPL, WDR41, GRTP1, FAM161A, ZFP36L1, EEF1B2, SLC33A2, TMEM237, TMEM254, MTG1, SYNJ2BP, PABPC1, RPS20,
HSPA6, ITGB1BP1, RNF114, OGFOD1, RSPH1, FAHD2B, KIF24, SLC6A6, TGM2, KRT1, KREMEN2, PTBP1, COLEC11, EIF2A, MYO1D, BDH2, PARD3, PRKCZ, TRAPPC11, PNRC2, RPS3A, MMP1, RAB43, MAOA, USP20,
BMPR1B, APLP1, EIF5A2, CSAG2, CILP, RPL32, SVIP, KCNJ11, TRPT1, LOXL3, COX7B, SHMT2, ROBO2, SLC25A3, GAK, RAB25, CH25H, PLLP, EFCC1, FAH, BCAS2, SIPA1L2, TMEM147, ZNF843, CCNP,
MRGBP, PTCHD1, ZP4, HMBOX1, SMAD5, NTF4, NOL9, WDR13, NCF1C, CBFA2T2, CA2, TFAP2C, DCPS, OPN3, VAT1, FIGNL1, S100A2, TMEM38A, FGF18, GDF5-AS1, NCAM1, KIAA2013, ISY1, PARP1, BEX3,
YTHDF2, CPEB1, SRSF8, SERGEF, NFKBID, CPO, HNRNPDL, LRRFIP1, EML4, AAMDC, ZNF77, PITPNA, DAZAP1, FOLR1, NCLN, ADD3, NIF3L1, CFL1, THRAP3, TXNRD1, TNFRSF10A, POLR1C, GPHRA, IGDCC3, PID1,
SLC34A2, ORAI1, TVP23C, ZNF282, PRPF8, HLA-E, CALCR, COX4I1, ATG4D, UBE2R2, GTF2E1, TIMP1, ARF5, SLCO4A1, PNKP, BTBD2, BRI3, RAB13, KRI1, GTF3C5, NMU, ADPRHL1, DSN1, EXO5, GALNT7,
OSR2, BDH1, PRPF40B, PLEK2, MLLT10, ANGPT4, GRB7, GNB1, PMAIP1, GATAD2A, NAB1, LIMK2, RPL35A, TALDO1, UBE2Q2, KRT13, AKT1, CD40, ZNF585B, CPLANE1, NETO2, VPS37D, TSC22D1, HS2ST1, ACOT1,
RLIM, TOR1AIP1, GPHRB, PSMB3, TMEM179B, ZNF14, NUBP2, LHCGR, OSGIN1, IQCB1, FBXW5, APBA2, NUP188, RPL29, SUSD4, EIF6, GMCL1, CCDC126, DHX38, LUZP1, SF3B4, DEAF1, LONRF1, GET4, ZNRF2,
RAB17, NLRC5, SRRM1, EGFL7, ACYP2, SMC6, EPCAM, REN, POLD4, GPN3, PGRMC1, H2AC25, ZP2, TSPAN6, SF3A2, TM7SF2, DCAF10, ZNF875, WWP2, RPL41, ITLN1, FOXM1, SLTM, CABYR, SRD5A3,
ABHD12, AAMP, DYNLRB2, TNFSF12, RAMAC, MCUR1, PDXK, H2AC11, LPCAT4, IFNAR1, API5, RNH1, CCN5, PADI6, LPAR2, HSD11B1L, ESR2, R3HCC1L, RNF144A, PLXDC2, SMAD1, TMEM143, TMEM43, SIVA1, NBR1,
LSM14B, HNRNPAB, ERH, HERC6, TRIM28, TRA2B, ZNF3, HOXA1, SOX18, POLR2K, ARL4D, OCIAD1, SLC61A1, HNRNPD, NUP210, H2BC21, RBM25, TNFRSF10B, NCS1, MRPL4, FAM234A, FAR1, HNRNPH2, PPCS, MAL2,
NOTCH2NLA, KIAA1191, PPA2, ATG12, TOP1, NPC2, TSPAN3, G3BP2, SCRN2, RPL37, DCAF4, PPP1R21, ZNF16, SLC39A4, SERPING1, SPIN1, PIGY, ZNF251, HOXA11
